Organism: Homo sapiens
Source: Enrichr library Cancer Cell Line Encyclopedia
Set type: genes highly expressed in a cancer cell line relative to other lines
Resource: https://portals.broadinstitute.org/ccle/home

Genes (39):
ADGRF1, ADGRF5, AFAP1-AS1, ALDH3A1, BHMT2, C16orf89, C2, CCDC7, CLDN11, CSF2RA, DMGDH, FMO5, GLB1L3, GRIN2A, HHIPL2, IDO1, IL27RA, KRTAP4-1, LOC100506476, LOC100506797, LOC100507257, LOC100652951, LRRC4, MEG3, NGEF,
OSGIN1, RSPO3, SHOC1, SLCO6A1, SMIM43, SNORD114-3, SPATA45, SPATA9, STK32A, STXBP5L, TBXAS1, TDO2, TEX36, TRPC3

Gene set: NCIH2228 LUNG
